Relations of Homo sapiens TSSK1B in MSigDB transcription factor motif sets, through Pathway Commons

TSSK1B has its expression controlled by GABPA; GABPB2; GATA1; MEF2A; NR3C1; SP3; TFAP2A; TFAP2C; YY1.